# Romidepsin

Organism: Homo sapiens
Source: Enrichr library MAGMA Drugs and Diseases
Set type: genes mapped to variants associated with a trait
Resource: https://github.com/nybell/drugsets/tree/main/DATA/GENESETS

Genes (19):
BIRC5 CDKN1A CDKN2D CTAG1B ERBB2 HDAC1 HDAC10 HDAC11 HDAC2 HDAC3 HDAC4 HDAC5 HDAC6 HDAC7 HDAC8 HDAC9 KMT2A KRAS MCL1
